Set: DTNA
Species: Homo sapiens
Database: Harmonizome dataset Pathway Commons Protein-Protein Interactions
Description: dystrobrevin, alpha. The protein encoded by this gene belongs to the dystrobrevin subfamily of the dystrophin family. This protein is a component of the dystrophin-associated protein complex (DPC), which consists of dystrophin and several integral and peripheral membrane proteins, including dystroglycans, sarcoglycans, syntrophins and alpha- and beta-dystrobrevin. The DPC localizes to the sarcolemma and its disruption is associated with various forms of muscular dystrophy. Mutations in this gene are associated with left ventricular noncompaction with congenital heart defects. Multiple alternatively spliced transcript variants encoding different isoforms have been identified for this gene. [provided by RefSeq, Jul 2008] (NCBI Entrez Gene Database, 1837)
Link: http://www.ncbi.nlm.nih.gov/gene/1837
Set type: interacting protein
Association: protein-protein associations from low-throughput or high-throughput protein-protein interaction data
Measurement: association by data aggregation

Genes (87):
MLC1, SGCB, H4C6, MARK1, PHLPP1, KPNA4, CEP85L, H2AC4, KIF5B, DRP2, ADRA1D, MARK2, TJP1, CLASP2, CCDC148, POGZ, SSPN, CHAMP1, MYO1E, MAGEE1, ACTA1, YWHAH, SGCA, PRKCI, C2orf69,
FMN1, SYNC, NINL, KCNJ12, ADNP2, SNTB1, C11orf58, APPL1, CERT1, DTNB, GPRASP1, SGCD, TRIM28, CBX1, CHD3, ACP2, KIF13B, PSEN1, SEC23A, ACTB, CHAF1A, AGL, FAT1, MARK3, CHAF1B,
KPNA3, TUT4, H2BC3, PRKACA, UTRN, FUCA1, PMPCA, ZBED4, GFI1B, SNTG2, H3-4, UTP18, INTS1, CBX3, SMARCA4, SNTA1, SNTG1, H2AC7, H2AZ2, SGCG, NUP62, EIF5B, SSH1, SEC24C, ADNP,
CHD4, XRCC6, H2BC7, SYNM, NLN, DTNBP1, DMD, ARHGEF2, SIRT7, CBX5, SNTB2, BARD1
